Gene set: Coxsackievirus B5 helicase, polyprotein region 7 (gene: 1A)
Species: Homo sapiens
Database: Enrichr library Virus-Host PPI P-HIPSTer 2020
Set type: human proteins that interact, or are predicted to interact, with a virus or viral protein
Resource: http://phipster.org/

Genes (33):
- ATP5F1A (ATP synthase F1 subunit alpha)
- TAP2 (transporter 2, ATP binding cassette subfamily B member)
- VCP (valosin containing protein)
- FN1 (fibronectin 1)
- STAT1 (signal transducer and activator of transcription 1)
- ATAD3A (ATPase family AAA domain containing 3A)
- SPG7 (SPG7 matrix AAA peptidase subunit, paraplegin)
- SFN (stratifin)
- CXADR (CXADR cell adhesion molecule)
- TK1 (thymidine kinase 1)
- FIGNL1 (fidgetin like 1)
- RAD23B (RAD23 nucleotide excision repair protein B)
- UBD (ubiquitin like modifier D)
- YWHAZ (tyrosine 3-monooxygenase/tryptophan 5-monooxygenase activation protein zeta)
- YWHAE (tyrosine 3-monooxygenase/tryptophan 5-monooxygenase activation protein epsilon)
- GRB2 (growth factor receptor bound protein 2)
- STAT3 (signal transducer and activator of transcription 3)
- TERF2 (telomeric repeat binding factor 2)
- PEX1 (peroxisomal biogenesis factor 1)
- BRCA1 (BRCA1 DNA repair associated)
- TERF1 (telomeric repeat binding factor 1)
- YWHAH (tyrosine 3-monooxygenase/tryptophan 5-monooxygenase activation protein eta)
- YWHAB (tyrosine 3-monooxygenase/tryptophan 5-monooxygenase activation protein beta)
- ATM (ATM serine/threonine kinase)
- UBC (ubiquitin C)
- CD55 (CD55 molecule (Cromer blood group))
- PSMC4 (proteasome 26S subunit, ATPase 4)
- PSMC1 (proteasome 26S subunit, ATPase 1)
- SRC (SRC proto-oncogene, non-receptor tyrosine kinase)
- ARRB2 (arrestin beta 2)
- AFG2B (AAA ATPase AFG2B)
- YWHAG (tyrosine 3-monooxygenase/tryptophan 5-monooxygenase activation protein gamma)
- YWHAQ (tyrosine 3-monooxygenase/tryptophan 5-monooxygenase activation protein theta)
